# Coronary Artery Bypass

Organism: Homo sapiens
Source: Enrichr library PhenGenI Association 2021
Set type: genes mapped to variants associated with a trait
Resource: https://www.ncbi.nlm.nih.gov/gap/phegeni

Genes (25):
- AIFM1P1 (AIFM1 pseudogene 1)
- ARID1B (AT-rich interaction domain 1B)
- ARL5B (ARF like GTPase 5B)
- BBS9 (Bardet-Biedl syndrome 9)
- CDC14BL (CDC14 cell division cycle 14 C-like)
- CYP21A2 (cytochrome P450 family 21 subfamily A member 2)
- GDI2P1 (GDP dissociation inhibitor 2 pseudogene 1)
- GRM7 (glutamate metabotropic receptor 7)
- HDAC4 (histone deacetylase 4)
- LMCD1-AS1 (LMCD1 antisense RNA 1)
- LOC100506023
- LY96 (lymphocyte antigen 96)
- MGC27382 (uncharacterized MGC27382)
- MIR548H2 (microRNA 548h-2)
- PALLD (palladin, cytoskeletal associated protein)
- PAPPA2 (pappalysin 2)
- PRM1 (protamine 1)
- PRM2 (protamine 2)
- RFXAP (regulatory factor X associated protein)
- RMI2 (RecQ mediated genome instability 2)
- RPL31P48 (ribosomal protein L31 pseudogene 48)
- SEC24D (SEC24 homolog D, COPII component)
- SMAD9 (SMAD family member 9)
- TMEM123 (transmembrane protein 123)
- VENTXP3 (VENT homeobox pseudogene 3)
